PMC9827063-mmc2.xlsx-UP-Gln0vsGln2 UP
Homo sapiens, Enrichr library Rummagene signatures

Study: PMC9827063
Set type: gene sets mined from supplementary tables of open-access papers
Resource: https://rummagene.com/

Labelled up (132):
ZFP3, OLR1, ITGA1, CSGALNACT2, DUSP6, ATP13A3, CSAD, UNC5B, NT5C2, NFKBIZ, CPEB2, TMEM68, LACC1, QRICH2, NCOA7, SPX, TRAF1, BIRC3, GLS, HYAL3, CCND2, KLHDC7B, GDF15, PDE4C, CPEB4,
MDM2, TMEM47, CCL2, ANKRD46, CEP120, SSTR1, H2AC8, LAMP3, CFAP97, ZNF853, TRIM23, IDS, LPGAT1, TGFB2, LY96, IL6, CCPG1, ZDHHC11, MYCBPAP, ERO1B, ERN1, INTU, FAM43A, SSPN, TRMT13,
FZD6, BLTP3A, RND3, HINT3, H2AC4, XPOT, PPIL6, ZXDA, RRM2B, LMO7, OTUD6B, USP53, JCAD, CDKN1A, CHKA, ANKRA2, PSD3, RNF227, MXD1, DDAH1, ZNF880, NEK7, NALCN, MAP3K2, CCDC78,
EIF5A2, RAI14, TMEM267, NABP1, WNT5A, VWCE, ANGPTL4, ZXDB, MARS2, LYPLAL1, KCNJ2, VEGFA, OVGP1, SLFN5, ZMAT3, SEC11C, ZDHHC11B, DNAJB4, MTX3, SESN2, SLC7A11, TP53INP1, OSGIN1, MBLAC2, TRIM50,
PLK3, PTPDC1, MSRB3, PSAT1, KCTD15, VCAN, SLC23A3, PREPL, ZC3H8, PCMTD1, F3, NIBAN3, LCA5, KLHDC9, ANKRD42, EOGT, DNAJA4, SKIL, TNFSF4, ASNS, RAB11FIP2, SIK1, DNAJB9, LTB4R, ZNF471,
ITGA2, NAV3, PAPPA, ATF3, SMPD3, KLHL2, PRSS23
